# hsa-miR-6877-5p

Organism: Homo sapiens
Source: DIANA-TarBase v9

Targets supported by HITS-CLIP (21):
ANKRD52, CCT4, CDK19, CNOT6L, CPNE1, CTR9, CUL3, ENSG00000272897, FUS, G3BP1, GDI1, GMPS, GPR12, MAPT, NDUFC2, OSBPL8, PI4KA, PITPNC1, SATB2, WNK1, ZNF462
